GO term: butanol dehydrogenase (NAD+) activity
Species: Mus musculus
Database: Gene Ontology annotations
Description: Catalysis of the reaction: butan-1-ol + NAD+ = butanal + H+ + NADH.
Identifier: GO:1990362
Parent terms: is a alcohol dehydrogenase (NAD+) activity
Aspect: molecular function
Evidence codes: ISO sequence orthology

Genes annotated directly (1):
- Adh1 (alcohol dehydrogenase 1 (class I)): enables, ISO
